Organism: Homo sapiens
Source: miEAA, miRBase Seed family mature

microRNAs (1):
- hsa-miR-106b-3p

microRNA set: CGCACUG
